# Chromosome 14

Organism: Sus scrofa
Source: miEAA, miRBase Chromosomes mature

microRNAs (19):
ssc-miR-185 ssc-miR-9836-3p ssc-miR-1296-5p ssc-miR-1306-5p ssc-miR-130b-5p ssc-miR-9854-5p ssc-miR-107 ssc-miR-1306-3p ssc-miR-130b-3p ssc-miR-10382 ssc-miR-202-5p ssc-miR-320 ssc-miR-146b ssc-miR-9835-3p ssc-miR-202-3p ssc-miR-4331-5p ssc-miR-124a ssc-miR-9851-3p ssc-miR-1296-3p
